BIOCARTA_CARM_ER_PATHWAY
Rattus norvegicus, MSigDB C2, Enrichment Map gene sets

Note: members projected from human orthologs

Genes (21):
Tbp, Nr0b1, Hdac2, Mef2c, Sra1, Nrip1, Carm1, Esr1, Ncor2, Phb2, Grip1, Ppargc1a, Pelp1, Hdac3, Crebbp, Hdac4, Gtf2a1, Ccnd1, Med1, Hdac1, Brca1
